# ERBB2 (erb-b2 receptor tyrosine kinase 2)

Organism: Homo sapiens
Source: KEA3, HIPPIE library
Content: binding partners from HIPPIE

Interacting proteins (344):
MUC4, TCEAL2, ERBB3, FER, FRS3, EEF1G, FBP1, ZNF280C, PSMD2, ITGA5, TGFB1, DUSP19, SRC, RPA1, BLK, PTPN12, PTPRC, PHB1, PPP1R13B, UNC45B, IL6ST, SPTBN4, MEMO1, PTPN11, DOK4,
PKP2, SH3BGRL, HSPA4, SUPT6H, GNB3, PDGFC, EZR, TIMM21, GLCE, HSD17B3, IL4R, LRIG1, CBLC, TNS2, SH2D3A, PDGFRA, PPM1F, EGFR, OSMR, DOK6, BMPR1B, EPS15, ERBB4, FBXO7, DUSP18,
CLNK, SOCS1, CDK4, S100A14, DNAJA2, COXFA4, PPP2CB, SLC3A2, SH3BP2, CRK, ADGRB1, SSH1, CDK8, IRS1, CHN1, TGFBR1, GNB4, PTPRO, SH2D2A, CSK, ATP5F1C, SH2B2, MYC, PTPRG, GLIS2,
NXF1, LPAR6, CLTC, CDH2, ERBB2, EEA1, GHR, GRB2, STUB1, UBASH3B, EPHA2, STIP1, GMPR2, STYX, THEM6, PTGER3, DNAJB6, CACYBP, ILKAP, RDX, PTPRT, ATP2A2, TEC, NRG1, AP2B1,
MAS1, SOS1, RASA1, PTPN3, MAP2K3, HSPA5, GAB1, STK24, DAB1, HDLBP, NUDCD3, FRAT2, PHF23, SLC25A1, ESRRB, GRM1, SRPK1, CDKN2C, BLNK, APBB3, SHC3, RBP2, STK11, VAV3, ACOT8,
ACSL3, ABCB5, PTPRJ, VAV2, PLXNB1, MAP2K5, SHC2, ITGAV, DNM2, FYN, CISH, LATS2, CBL, TOB1, RHOBTB2, TCF4, PC, SH2B3, ACTB, SHC1, MPZL2, HPSE, FZR1, CDH1, TP53,
SYK, SH2D5, JUP, PTPRA, TLN1, PTK6, DTWD2, PTPRU, CPNE3, L1CAM, MAPK8IP2, RASSF1, CDK6, MGST1, NAT2, ACP3, PTPRK, TIMM50, CTNNB1, PIK3R2, GRB7, USP2, C9orf72, BECN1, TGFBR2,
HACD3, TTYH2, DNAJC10, SURF4, ZNF622, DNAJB2, PTPRR, ATP2A3, NF2, PRDM14, PDGFA, PIK3R3, CYP17A1, PKM, MTCH1, PIK3C2B, EGF, BAIAP3, ERRFI1, LYPD3, MACROH2A1, JAK2, POLD2, PTPRZ1, BCAR3,
CXCL8, SLA, RIN2, TNS3, S100A16, ATAD3A, LRPPRC, DNAJA1, TUFM, ITGB4, BCAR1, RPS2, ANKS1B, SFRP4, HSP90B1, GNB2, PLCG1, PKDREJ, VEGFA, KPNB1, FGR, VSIG4, ESR1, XPO1, CD79B,
PAK1, IL13RA2, CD44, AURKA, JAK1, ERBIN, SGPL1, HAVCR2, HSP90AB1, PSMC3IP, DLG4, PTPN6, HDAC6, NCK2, IGF1R, CD82, GAPDH, DHCR7, YWHAQ, CCDC88A, SH2D1B, PPP2R1A, PHB2, CDKN2B, PTK2,
PPM1A, EFNB1, HNRNPH2, CLCN6, SH3BGRL3, CYLC2, GNB1, RIN1, PTDSS1, HSP90AA1, TGFA, MATK, MUC1, CDC37, PICK1, ATP1A1, CUL5, MLF1, MUCL1, ABL1, ABL2, BMX, AKT1, PTPRB, TTC9B,
KLK5, IRS4, SERPINA3, RPA2, ANXA6, IARS1, FKBP5, MAPK3, SMAD1, PLCG2, PTPRH, KDELR2, PLA2G2A, GRAP2, ITGB1, THRSP, DNAJB8, TFRC, ZNF189, PIK3CG, PPP2CA, PTPN22, ITK, CCND2, MAP2K1,
CAV1, SLC25A3, STAT3, OPCML, SLA2, VAPB, PGR, TXK, APBB1, RECK, APCS, UTP18, BTC, TMEM33, PTK2B, FGFR4, CRKL, MAPK8IP1, ANKS1A, HNRNPL, SSR1, SEC61A1, ANXA2, BAAT, TNPO1,
PIK3R1, ATP6AP1, IQGAP1, ARNT, RAC2, TNFAIP2, PIN1, RAF1, HGF, VAV1, STAT1, RIPK1, PIK3C2A, HBEGF, VAPA, PTPN18, DOK1, NUDC, SLIRP
